Kinase: PAK2 (p21 (RAC1) activated kinase 2)
Species: Homo sapiens
Database: KEA3, PhosD.All library
Content: substrates predicted by PhosD

Predicted substrates (366):
ABI1, ABI2, ABI3, ABL1, ABL2, ABLIM1, ABR, ACAP1, ACVR1B, AFDN, AGAP2, AKT1, AKT2, ALK, AMPH, APBA2, APBB1, ARHGAP10, ARHGAP32, ARHGEF11, ARHGEF6, ARHGEF7, ASAP1, ASAP2, ATF1,
ATF2, ATF3, ATF4, ATM, ATR, AURKA, BATF, BATF3, BCAR1, BCR, BIN1, BMP2K, BRAF, BTK, CAD, CAMK1, CAMK2A, CAMK2D, CAMK2G, CAPN1, CASP10, CASP2, CASP3, CASP6, CASP7,
CASP8, CASP9, CBL, CBLB, CD19, CD2AP, CD4, CDC42BPA, CDK1, CDK2, CDK4, CDK5, CDK8, CDK9, CDKL5, CDON, CEACAM1, CEBPA, CEBPE, CEBPG, CENPA, CFLAR, CHL1, CHUK, CISH,
CNTFR, CNTN1, CREB1, CREB3, CREB3L2, CREB5, CRK, CRKL, CSK, CSNK1D, CSNK2A1, CSNK2A2, CTTN, CYTH2, DAB2, DDIT3, DDR1, DGKA, DNM1, DNM2, DNM3, DOCK2, DOCK3, DOCK9, DOK1,
DOK2, DOK3, DRAP1, DST, DUSP15, DYRK1A, EFS, EGFR, EIF2AK2, ENAH, EPB41L3, EPB41L5, EPHA3, EPHB2, EPHB4, EPS15, ERBB2, ERBB3, ERBB4, EVL, EZR, FHL1, FHL2, FHL3, FKBP14,
FLNA, FLNC, FN1, FOS, FOSL1, FOSL2, FYB1, FYN, GAB1, GAB3, GART, GRB10, GRB2, GSK3B, H2AC20, H2AX, H2AZ1, H2BC21, H3-3A, H3-4, H3C1, H4C16, HCFC1, HCK, HIPK2,
IGF1R, IKBKB, IKBKE, IL1RAP, ILK, INPPL1, INSR, IRAK1, IRAK2, IRF3, IRF7, ITGB4, ITPK1, ITSN1, ITSN2, JAK1, JAK2, JDP2, JUN, JUNB, KIT, LATS1, LATS2, LCK, LHX9,
LIMK1, LPXN, LRRK1, LRRK2, LYN, MACF1, MAFB, MAFG, MAP2K4, MAP2K7, MAP3K1, MAP3K11, MAP3K12, MAP3K3, MAP3K7, MAP4K1, MAP4K5, MAPK1, MAPK10, MAPK11, MAPK14, MAPK3, MAPK6, MAPK8, MAPK9,
MAPKAPK5, MATK, MCF2L, MICAL1, MKI67, MKNK1, MOK, MTOR, MYBPC2, MYL12A, MYL2, MYLK, NCK1, NCKIPSD, NECTIN2, NEDD9, NEFL, NEFM, NEK8, NF2, NFASC, NFATC2, NFE2L1, NFE2L2, NFKB1,
NFYC, NOS1AP, NPHP1, NTRK1, NTRK3, NUAK2, NUCB2, OSBP2, OSBPL5, OSTF1, PACSIN3, PAK1, PAK2, PAK3, PDLIM1, PIK3CA, PIK3R1, PIK3R2, PKN1, PLCG1, PLEKHM1, PLK1, PREX2, PRICKLE3, PRKAA1,
PRKACA, PRKCA, PRKCB, PRKCD, PRKCZ, PRKD1, PRKDC, PRKG2, PRPH, PSG9, PSTPIP1, PTK2, PTK2B, PTPN11, PTPN4, PTPN6, PTPRB, PTPRG, PTPRJ, PTPRK, PTPRO, PTPRT, PTPRZ1, PXN, RAF1,
RANBP3, RASA1, RCN3, RELA, REPS1, RIN1, RIN3, RIOK3, RIPK2, RIPK3, ROBO1, ROCK1, ROS1, RPS6KA2, RPS6KA5, RYK, S100A1, S100A4, SEMA7A, SGSM3, SH2D2A, SH3BP2, SH3GL1, SH3GL2, SH3GL3,
SH3KBP1, SH3PXD2A, SH3RF1, SH3RF3, SH3YL1, SHANK3, SHB, SHC1, SHD, SHE, SMAD1, SMAD2, SMAD3, SMAD4, SMAD5, SMAD6, SMAD7, SMAD9, SNIP1, SNRK, SNX33, SNX9, SOCS1, SORBS1, SORBS2,
SORBS3, SOS1, SOS2, SPTA1, SPTAN1, SPTBN1, SRC, SRI, SRPK2, STAT1, STAT3, STAT4, STAT6, STK24, STK4, SUPT6H, SYK, SYN1, SYN3, TAF4, TBC1D1, TGFB1I1, TGFBR1, TGM2, TJP1,
TLN1, TLN2, TNK2, TRIOBP, TRIP6, TTK, UBASH3B, UHMK1, VAV1, VCAM1, VIM, VPREB1, VRK1, WASL, YES1, ZAP70
